PMC10175786-Table4.XLSX-Sheet 1-GSE9750 AND Ferrotosis Genes NOT GSE7410 NOT GSE63514 NR4A2
Homo sapiens, Enrichr library Rummagene transcription factors

Study: PMC10175786, GSE9750, GSE7410, GSE63514
Set type: gene sets mined from supplementary tables of open-access papers
Resource: https://rummagene.com/

Genes (32):
ACSL1, ALB, ALOX12B, ALOXE3, ANXA1, BNIP3, CD44, DNAJB6, DUOX2, DUSP1, FADS2, FTH1, HMGCR, HMOX1, HNF4A, HSPB1, ITIH3, JUN, KIAA1614, LAMP2, LONP1, MAPK3, MUC1, MUC16, NQO1,
SIAH2, SLC11A2, SLC39A14, TSC22D3, TUBA1A, WWTR1, ZFP36
